GO term: positive regulation of biosynthetic process of antibacterial peptides active against Gram-positive bacteria
Species: Mus musculus
Database: Gene Ontology annotations
Description: Any process that activates or increases the frequency, rate, or extent of biosynthesis of antibacterial peptides active against Gram-positive bacteria.
Identifier: GO:0006965
Synonyms: anti-Gram-positive bacterial peptide induction; anti-Gram-positive bacterial polypeptide induction; up regulation of biosynthetic process of antibacterial peptides active against Gram-positive bacteria; up-regulation of biosynthetic process of antibacterial peptides active against Gram-positive bacteria; upregulation of biosynthetic process of antibacterial peptides active against Gram-positive bacteria
Parent terms: is a regulation of biosynthetic process of antibacterial peptides active against Gram-positive bacteria; is a positive regulation of antibacterial peptide biosynthetic process
Regulates: positively regulates biosynthetic process of antibacterial peptides active against Gram-positive bacteria
Aspect: biological process
Evidence codes: IMP mutant phenotype

Genes annotated directly (1):
- Nod2 (nucleotide-binding oligomerization domain containing 2): acts upstream of or within, IMP (positively regulates biosynthetic process of antibacterial peptides active against Gram-positive bacteria) PMID:15692051
